GO term: adenylate cyclase-activating glucose-activated G protein-coupled receptor signaling pathway
Species: Candidozyma auris
Database: Gene Ontology annotations
Description: An adenylate cyclase-activating G protein-coupled receptor signaling pathway initiated by glucose binding to its receptor on the surface of the target cell, and ending with the regulation of a downstream cellular process.
Identifier: GO:0010619
Synonyms: activation of adenylate cyclase activity by glucose involved in G-protein signaling; activation of adenylate cyclase activity by glucose-triggered G-protein signaling pathway; activation of adenylate cyclase activity by glucose-triggered G-protein signalling pathway; glucose-sensing PKA pathway
Parent terms: is a adenylate cyclase-activating G protein-coupled receptor signaling pathway; part of glucose mediated signaling pathway
Aspect: biological process
Evidence codes: IEA electronic annotation

Genes annotated directly: acts upstream of or within, IEA (5):
- GPA2 (guanine nucleotide-binding protein subunit alpha)
- B9J08_005367
- TPK2 (cAMP-dependent protein kinase catalytic subunit)
- CYR1 (adenylate cyclase)
- B9J08_003037
